# sequence-specific DNA binding (GO:0043565)

Organism: Saccharomyces cerevisiae
Source: YeastEnrichr library GO Molecular Function 2018
Set type: genes annotated to a Gene Ontology molecular function

Genes (168):
NHP6B, DAL80, SWI4, CBF1, SIR1, PDR8, DOT6, XRS2, RPN4, YRM1, PPR1, IXR1, ROX1, SWI5, SRD1, ACA1, EST2, YLR278C, CSE4, PHO4, CST6, ARO80, ARG80, YAP6, PDR1,
RFA3, RIF2, DAL82, HAC1, UME6, MSN4, HAL9, RSF2, NDJ1, YAP3, MIG2, YAP7, RSC30, FKH2, STM1, MATALPHA2, CUP9, YPR015C, MIG3, STP4, CHA4, MSN1, XBP1, TEA1, RAP1,
GAT3, GZF3, MOT2, NRG1, GLN3, GIS1, TEC1, RSC3, PHO2, RLM1, BAS1, PUL4, EDS1, YOX1, COM2, EST3, TOG1, AFT1, WAR1, HMRA2, ASG1, RFA1, STB4, SPT10, CAT8,
USV1, HCM1, MGA1, TOD6, MSN2, RDS1, YLL054C, ERT1, AZF1, TDA9, MRE11, GCN4, RIF1, MET31, SIP4, NHP6A, EST1, TBF1, SFL1, CIN5, STE12, RFA2, LYS14, TAF1, AFT2,
RIM101, YRR1, RGT1, RPH1, PUT3, FZF1, NRG2, GSM1, OAF1, RDS2, SOK2, SUM1, URC2, RAD50, CEP3, EBS1, HSF1, RGM1, NDT80, STB5, SDD4, ACE2, MIG1, GAT1, RDR1,
YKL222C, FKH1, UGA3, PHD1, STP3, ABF1, RTG3, GAT4, SMP1, CRZ1, YKU70, REB1, ADR1, CAD1, HAP5, TAF2, MCM1, YAP1, CMR3, FHL1, STP2, YPR196W, TBS1, STB3, SPT15,
REI1, TEL1, YKU80, ECM22, YGR067C, HAP1, GAL4, TYE7, TEL2, SKN7, TOS8, LEU3, RFX1, MET32, SUT2, ECM23, HMS2, MBP1
